glycerolipid metabolic process
Dictyostelium discoideum, Gene Ontology annotations

The chemical reactions and pathways involving glycerolipids, any lipid with a glycerol backbone. Diacylglycerol and phosphatidate are key lipid intermediates of glycerolipid biosynthesis.

Identifier: GO:0046486
Synonyms: glycerolipid metabolism
Parent terms: is a lipid metabolic process
Child terms with annotated genes: acylglycerol metabolic process (12); glycerophospholipid metabolic process (115); glycerolipid biosynthetic process (83); glycerolipid catabolic process (16)
Aspect: biological process
Evidence codes: IBA biological aspect of ancestor; IEA electronic annotation

Genes annotated directly (2):
- dgat1 (diacylglycerol O-acyltransferase 1): involved in, IEA
- dgkA (diacylglycerol kinase): involved in, IBA; IEA

Further genes annotated to more specific terms (123):
bpnt1 cdsA Dd5P1 Dd5P2 Dd5P3 Dd5P4 DDB_G0267588 DDB_G0268652 DDB_G0269272 DDB_G0269448 DDB_G0269560 DDB_G0269848 DDB_G0271610 DDB_G0271730 DDB_G0272006 DDB_G0272638 DDB_G0272678 DDB_G0272807 DDB_G0273949 DDB_G0274067 DDB_G0274537 DDB_G0275039 DDB_G0275521 DDB_G0276251 DDB_G0276503
DDB_G0277049 DDB_G0277537 DDB_G0278311 DDB_G0278551 DDB_G0278621 DDB_G0279279 DDB_G0279397 DDB_G0280371 DDB_G0280377 DDB_G0280813 DDB_G0280891 DDB_G0281427 DDB_G0281845 DDB_G0282011 DDB_G0282055 DDB_G0282197 DDB_G0282337 DDB_G0282939 DDB_G0283825 DDB_G0283863 DDB_G0283947 DDB_G0284481 DDB_G0284687 DDB_G0284857 DDB_G0286115
DDB_G0286479 DDB_G0288175 DDB_G0288293 DDB_G0288315 DDB_G0288523 DDB_G0288731 DDB_G0289233 DDB_G0289259 DDB_G0289839 DDB_G0290005 DDB_G0290085 DDB_G0290221 DDB_G0290229 DDB_G0290653 DDB_G0291332 DDB_G0291354 DDB_G0291370 DDB_G0292190 DDB_G0292748 DDB_G0292774 DDB_G0292858 DDB_G0292920 DDB_G0293258 dgat2 dgtB
etnkA etnkB I6KA impa1 pats1 pctA pemtA pemtB pgs1 pigA pigB pigC pigF pigH pigK pigL pigM pigN pigO pigQ pigS pigW pigX pikA pikB
pikC pikD pikE pikF pikG pikH pip5k3 PIPkinA plbA plbB plbC plbD plbE plbF plbG pspA pssA rpkA sac1 sgkA sgkB smp3 taz
